Organism: Homo sapiens
Source: GenCC gene-disease validity submissions

Genes (1):
- ACAN (aggrecan): definitive (autosomal dominant, ClinGen) PMID:7524681 PMID:7827752

Disease: ACAN-related short stature spectrum
Identifier: MONDO:1060149
